# Skf 104078

Organism: Homo sapiens
Source: DSigDB
Evidence: Therapeutic Target Database

Inhibitor (6):
- ADRA1D (adrenoceptor alpha 1D)
- ADRA1A (adrenoceptor alpha 1A)
- ADRA2A (adrenoceptor alpha 2A)
- ADRA2C (adrenoceptor alpha 2C)
- ADRA2B (adrenoceptor alpha 2B)
- ADRA1B (adrenoceptor alpha 1B)
